Organism: Homo sapiens
Source: Harmonizome dataset GO Molecular Function Annotations 2023
Set type: molecular function
Association: gene-molecular function associations from curated gene annotations
Measurement: association by literature curation

Genes (7):
HVCN1, NOX5, OTOP1, OTOP2, OTOP3, SLC4A11, TMEM175

Set: proton channel activity
Catalysis of facilitated diffusion of a hydrogen ion (by an energy-independent process) involving passage through a transmembrane aqueous pore or channel without evidence for a carrier-mediated mechanism. (Gene Ontology, GO_0015252)
Link: http://amigo.geneontology.org/amigo/term/GO:0015252
